# thymus primordium (part 1 of 4)

Organism: Mus musculus
Source: Alliance of Genome Resources curated wild-type expression
Aspect: anatomical structure

Genes expressed here (2217):
- Cdh8 (cadherin 8): (TS20, RNA in situ) PMID:9022055; (TS22, RNA in situ) PMID:14681479; 3 more
- Hoxd12 (homeobox D12): (TS23, RNA in situ) PMID:20932939
- Sde2: (TS23, RNA in situ) PMID:21267068
- Bcl2: (TS22, RT-PCR) PMID:8132207
- Cd200r1 (CD200 receptor 1): (TS23, RNA in situ) PMID:21267068
- Parvb: (TS23, RNA in situ) PMID:21267068; (TS22, RNA in situ) PMID:14681479
- Setd4: (TS22, RNA in situ) PMID:12466854
- Tyms: (TS22, RNA in situ) PMID:14681479
- Fermt3: (TS23, RNA in situ) PMID:16876785; (TS23, RNA in situ) PMID:21267068
- Acly: (TS22, RNA in situ) PMID:14681479
- Slc2a9: (TS23, RNA in situ) PMID:21267068
- Fam111a: (TS23, RNA in situ) PMID:21267068
- Cbr1: (TS22, RNA in situ) PMID:14681479; (TS22, RNA in situ) PMID:12466854
- Ints15: (TS23, RNA in situ) PMID:21267068
- Dcaf4: (TS23, RNA in situ) PMID:21267068
- Atp5f1a: (TS22, RNA in situ) PMID:14681479
- Arid1a: (TS23, RNA in situ) PMID:21267068; (TS22, RNA in situ) PMID:14681479
- Polr2l: (TS22, RNA in situ) PMID:14681479
- Zfp664: (TS23, RNA in situ) PMID:21267068
- Ctnnb1: (TS23, RNA in situ) PMID:21267068; (TS22, RNA in situ) PMID:14681479
- Emp2: (TS23, RNA in situ) PMID:21267068
- Uqcrh: (TS23, RNA in situ) PMID:21267068; (TS22, RNA in situ) PMID:14681479
- Ryk: (TS22, RNA in situ) PMID:14681479
- Rag2: (TS23, RT-PCR) PMID:9619371
- Atl2: (TS23, RNA in situ) PMID:21267068
- Abcc9: (TS22, RNA in situ) PMID:14681479
- Pradc1 (protease-associated domain containing 1): (TS23, RNA in situ) PMID:21267068
- Crabp2: (TS23, RNA in situ) PMID:21267068; (TS21, RNA in situ) PMID:1333403; 1 more
- Taok1: (TS23, RNA in situ) PMID:21267068
- Epb41l5: (TS23, RNA in situ) PMID:21267068
- Gnl3: (TS23, RNA in situ) PMID:21267068
- Lcp2: (TS23, RNA in situ) PMID:21267068
- Vrk2: (TS23, RT-PCR) PMID:12782311; (TS22, RT-PCR) PMID:12782311
- Ttc3 (tetratricopeptide repeat domain 3): (TS22, RNA in situ) PMID:14681479
- Txnip: (TS22, RNA in situ) PMID:14681479
- Cnot6: (TS22, RNA in situ) PMID:14681479
- Hmx2: (TS23, RNA in situ) PMID:20932939
- Map4k1: (TS23, RNA in situ) PMID:21267068
- Phlda2 (pleckstrin homology like domain, family A, member 2): (TS22, northern) PMID:10594239
- Slitrk3: (TS23, RNA in situ) PMID:21267068
- Ddah2: (TS22, RNA in situ) PMID:14681479
- Atp5pf: (TS22, RNA in situ) PMID:12466854; (TS22, RNA in situ) PMID:14681479
- Hif1a: (TS21, RNA in situ) PMID:9545558
- Cd164: (TS23, RNA in situ) PMID:21267068
- Abcd3: (TS22, RNA in situ) PMID:14681479
- Sprr1a: (TS23, RNA in situ) PMID:21267068; (TS22, RNA in situ) PMID:14681479
- Tmem64: (TS23, RNA in situ) PMID:21267068
- Neurog1: (TS22, RNA in situ) PMID:17953485
- Krtap11-1: (TS22, RNA in situ) PMID:12466854
- Ndufa6: (TS22, RNA in situ) PMID:14681479
- Col4a1: (TS22, RNA in situ) PMID:14681479
- Tubgcp3: (TS23, RNA in situ) PMID:21267068
- Ndrg3: (TS22, RNA in situ) PMID:10581191
- Gsta13: (TS22, RNA in situ) PMID:14681479
- Abi3: (TS23, RNA in situ) PMID:21267068
- Ap1m2: (TS23, RNA in situ) PMID:21267068
- Msmo1 (methylsterol monoxygenase 1): (TS22, RNA in situ) PMID:14681479
- Ralgps2: (TS23, RNA in situ) PMID:21267068
- Smarca4: (TS23, RNA in situ) PMID:21267068; (TS22, RNA in situ) PMID:14681479
- Cox7c: (TS22, RNA in situ) PMID:14681479
- Retreg2: (TS23, RNA in situ) PMID:21267068
- Idi1: (TS22, RNA in situ) PMID:14681479; (TS23, RNA in situ) PMID:21267068
- Dck: (TS22, RNA in situ) PMID:14681479
- Atp5f1c: (TS22, RNA in situ) PMID:14681479
- Mettl6 (methyltransferase 6, methylcytidine): (TS23, RNA in situ) PMID:21267068; (TS22, RNA in situ) PMID:14681479
- Foxe3: (TS22, RNA in situ) PMID:14681479
- St6galnac4: (TS22, RNA in situ) PMID:14681479
- Ahcy: (TS22, RNA in situ) PMID:14681479
- Calm2: (TS22, RNA in situ) PMID:14681479
- Vav3: (TS23, RNA in situ) PMID:21267068
- Hgd: (TS22, RNA in situ) PMID:14681479
- D930007P13Rik: (TS23, RNA in situ) PMID:21267068
- Runx1: (TS22, RNA in situ) PMID:14681479; (TS22, RNA in situ) PMID:7647375; 3 more
- Twf1: (TS22, RNA in situ) PMID:14681479
- Bdh1: (TS22, RNA in situ) PMID:14681479; (TS23, RNA in situ) PMID:21267068
- Maoa: (TS22, RNA in situ) PMID:14681479
- Pxt1 (peroxisomal, testis specific 1): (TS23, RNA in situ) PMID:21267068
- Papola (poly (A) polymerase alpha): (TS22, RNA in situ) PMID:14681479
- Hmga1 (high mobility group AT-hook 1): (TS22, RNA in situ) PMID:8957086; (TS23, RNA in situ) PMID:21267068
- Slc38a4: (TS23, RT-PCR) PMID:11820791
- Cryl1: (TS23, RNA in situ) PMID:21267068; (TS22, RNA in situ) PMID:14681479
- Dsc2: (TS23, RNA in situ) PMID:21267068
- Elovl6: (TS22, RNA in situ) PMID:14681479
- Notch3: (TS22, RNA in situ) PMID:14681479
- Nr4a1 (nuclear receptor subfamily 4, group A, member 1): (TS23, RNA in situ) PMID:20932939
- Camk2a: (TS23, RNA in situ) PMID:21267068
- Stxbp2: (TS23, RNA in situ) PMID:21267068
- Mzb1: (TS23, RNA in situ) PMID:21267068
- Wnk1: (TS22, RNA in situ) PMID:14681479
- Pcolce2: (TS23, RNA in situ) PMID:21267068; (TS20, RNA in situ) PMID:17683113
- Cd82 (CD82 antigen): (TS23, RNA in situ) PMID:21267068
- Iigp1b: (TS23, RNA in situ) PMID:21267068
- Mup1: (TS21, RT-PCR) PMID:17599412; (TS23, RT-PCR) PMID:17599412
- A330008L17Rik: (TS23, RNA in situ) PMID:21267068
- Prkaca: (TS22, RNA in situ) PMID:14681479
- Pik3r1: (TS22, RNA in situ) PMID:14681479
- Prelid2: (TS23, RNA in situ) PMID:19847657
- H13: (TS21, RNA in situ) PMID:12972007
- Hspa4l: (TS23, RNA in situ) PMID:21267068
- Serpina3n: (TS23, RNA in situ) PMID:21267068
- Bcl2l1: (TS23, RT-PCR) PMID:8952545; (TS21, RT-PCR) PMID:8952545
- Tgif2: (TS22, RNA in situ) PMID:14681479; (TS23, RNA in situ) PMID:20932939; 3 more
- Bmi1 (Bmi1 proto-oncogene, polycomb ring finger): (TS22, RNA in situ) PMID:14681479
- Gas1: (TS22, RNA in situ) PMID:14681479
- Dynlt3: (TS23, RNA in situ) PMID:21267068
- Aars1: (TS22, RNA in situ) PMID:14681479
- Cxcr4: (TS23, RNA in situ) PMID:21267068
- Coro7: (TS23, RNA in situ) PMID:21267068
- Gmpr2: (TS22, RNA in situ) PMID:14681479
- Wdr31: (TS23, RNA in situ) PMID:21267068
- Uri1: (TS23, RNA in situ) PMID:21267068
- Bckdhb: (TS22, RNA in situ) PMID:14681479
- Heatr1 (HEAT repeat containing 1): (TS23, RNA in situ) PMID:21267068
- Nr1i3 (nuclear receptor subfamily 1, group I, member 3): (TS23, RNA in situ) PMID:20932939
- Xrcc6 (X-ray repair cross complementing 6): (TS23, RNA in situ) PMID:21267068
- Gstm2: (TS22, RNA in situ) PMID:14681479
- Frem2: (TS23, RNA in situ) PMID:21267068
- Ifnar1: (TS22, RNA in situ) PMID:12466854
- Sppl2a: (TS23, RNA in situ) PMID:21267068
- Snx3: (TS23, RNA in situ) PMID:21267068
- P4ha3: (TS23, RNA in situ) PMID:21267068; (TS22, RNA in situ) PMID:14681479
- Hmgcs1: (TS22, RNA in situ) PMID:14681479
- Adamts1 (ADAM metallopeptidase with thrombospondin type 1 motif 1): (TS22, RNA in situ) PMID:14681479
- Casp7: (TS23, RNA in situ) PMID:21267068
- Unc119: (TS23, RNA in situ) PMID:21267068
- Hoxa4: (TS20, RNA in situ) PMID:2576400
- Bglap3: (TS23, RNA in situ) PMID:21267068
- Cdc14a: (TS22, RNA in situ) PMID:14681479
- Fam107b: (TS23, RNA in situ) PMID:21267068
- Elk4: (TS22, RNA in situ) PMID:14681479
- Nkx6-2: (TS23, RNA in situ) PMID:20932939
- Iigp1: (TS22, RNA in situ) PMID:14681479; (TS23, RNA in situ) PMID:21267068
- Fdps: (TS22, RNA in situ) PMID:14681479
- Prrx1: (TS23, RNA in situ) PMID:20932939; (TS22, RNA in situ) PMID:14681479
- Clic5: (TS23, RNA in situ) PMID:21267068
- Tfdp1: (TS23, RNA in situ) PMID:9376316
- Mfng: (TS22, RNA in situ) PMID:14681479; (TS23, RNA in situ) PMID:21267068
- Rest: (TS21, RNA in situ) PMID:7871435
- Itgax: (TS22, immunohistochemistry) PMID:10648399
- Pdcd10 (programmed cell death 10): (TS22, RNA in situ) PMID:16455310
- Pgd: (TS22, RNA in situ) PMID:14681479; (TS23, RNA in situ) PMID:21267068
- Serpinb11: (TS23, RNA in situ) PMID:21267068
- Cdh3 (cadherin 3): (TS22, RNA in situ) PMID:14681479
- Chek1: (TS23, northern) PMID:9278511
- Ubash3a: (TS22, RNA in situ) PMID:12466854
- Pde3b: (TS22, RNA in situ) PMID:14681479
- Hadh: (TS23, RNA in situ) PMID:21267068; (TS22, RNA in situ) PMID:14681479
- Trerf1: (TS23, RNA in situ) PMID:12556907
- Wapl: (TS22, RNA in situ) PMID:14681479
- Itgal: (TS23, RNA in situ) PMID:21267068
- Dazap1: (TS22, RNA in situ) PMID:14681479
- Pkmyt1: (TS23, RNA in situ) PMID:21267068
- Dock8: (TS23, RNA in situ) PMID:21267068
- Idh1: (TS22, RNA in situ) PMID:17626619; (TS22, RNA in situ) PMID:14681479
- Dkk4: (TS22, RNA in situ) PMID:14681479; (TS23, RNA in situ) PMID:21267068
- Sptlc2: (TS22, RNA in situ) PMID:14681479
- Ak4: (TS22, RNA in situ) PMID:14681479
- Gss: (TS22, RNA in situ) PMID:14681479
- Pnrc1 (proline-rich nuclear receptor coactivator 1): (TS22, RNA in situ) PMID:14681479
- Polr2k: (TS23, RNA in situ) PMID:21267068
- Lta: (TS23, RT-PCR) PMID:1649220; (TS23, RT-PCR) PMID:9344502; 2 more
- Ndufb10: (TS22, RNA in situ) PMID:14681479
- Etl4: (TS23, RNA in situ) PMID:26678520
- Arid5a: (TS22, RNA in situ) PMID:14681479
- Pecam1: (TS21, immunohistochemistry) PMID:36136514; (TS22, immunohistochemistry) PMID:19164539
- Csnk1a1: (TS23, RNA in situ) PMID:21267068
- Hoxb9: (TS23, RNA in situ) PMID:20932939
- Plcd1 (phospholipase C, delta 1): (TS22, RNA in situ) PMID:14681479; (TS23, RNA in situ) PMID:21267068
- Slc44a1: (TS23, RNA in situ) PMID:21267068
- Mrm3: (TS23, RNA in situ) PMID:21267068
- Krt4: (TS23, RNA in situ) PMID:21267068
- Csf2: (TS22, RT-PCR) PMID:9344502; (TS23, RT-PCR) PMID:9344502
- Mrps34: (TS23, RNA in situ) PMID:21267068
- Rpl35a: (TS23, RNA in situ) PMID:21267068
- Polr1c: (TS22, RNA in situ) PMID:14681479
- Adcy6: (TS22, RNA in situ) PMID:14681479
- Cdk4: (TS22, RNA in situ) PMID:14681479
- Ada (adenosine deaminase): (TS23, RNA in situ) PMID:21267068
- Stat3: (TS23, RNA in situ) PMID:21267068
- Adsl: (TS22, RNA in situ) PMID:14681479
- Il5: (TS22, RT-PCR) PMID:9344502; (TS22, RT-PCR) PMID:1649220; 2 more
- Mymx: (TS23, RNA in situ) PMID:21267068
- E2f1: (TS23, RNA in situ) PMID:9376316
- Tbl1xr1 (Tbl1x/y related 1): (TS23, RNA in situ) PMID:21267068
- Itgb7: (TS23, RNA in situ) PMID:21267068
- Mgat2: (TS23, RNA in situ) PMID:21267068; (TS22, RNA in situ) PMID:14681479
- Nbn: (TS22, RNA in situ) PMID:10915761
- Cd74: (TS23, RNA in situ) PMID:21267068
- Ndufs1: (TS23, RNA in situ) PMID:21267068; (TS22, RNA in situ) PMID:14681479
- Tnfrsf1b: (TS22, RT-PCR) PMID:10077625
- Sdhb (succinate dehydrogenase complex, subunit B, iron sulfur (Ip)): (TS22, RNA in situ) PMID:14681479
- Cx3cl1: (TS23, RNA in situ) PMID:21267068
- Uhrf1: (TS23, RNA in situ) PMID:21267068
- Fv1: (TS23, RNA in situ) PMID:21267068
- Sla: (TS22, RNA in situ) PMID:17953485; (TS22, RNA in situ) PMID:14681479
- Mmp9 (matrix metallopeptidase 9): (TS23, RNA in situ) PMID:8563023
- Ncapg: (TS23, RNA in situ) PMID:21267068
- Bmpr1b: (TS23, RNA in situ) PMID:7750489; (TS23, RT-PCR) PMID:12421925
- Dnah8: (TS23, RNA in situ) PMID:21267068
- Musk: (TS22, RNA in situ) PMID:7624144
- Spen: (TS22, RNA in situ) PMID:17242367
- Mdm2 (MDM2 proto-oncogene): (TS22, RNA in situ) PMID:9651526
- Ehmt2: (TS22, RNA in situ) PMID:14681479
- Trim21 (tripartite motif-containing 21): (TS23, RNA in situ) PMID:21267068
- Efna5: (TS22, RNA in situ) PMID:14681479
- Acaca: (TS23, RNA in situ) PMID:21267068; (TS22, RNA in situ) PMID:14681479
- Patz1: (TS23, RNA in situ) PMID:21267068; (TS22, RNA in situ) PMID:14681479
- Ext2: (TS22, RNA in situ) PMID:14681479
- Nat10: (TS23, RNA in situ) PMID:21267068
- Ube4a: (TS23, RNA in situ) PMID:21267068
- Lig1: (TS23, RNA in situ) PMID:21267068; (TS22, RNA in situ) PMID:14681479
- Haus6: (TS22, RNA in situ) PMID:14681479
- Gm20186: (TS22, RNA in situ) PMID:14681479
- Rdh13: (TS22, RNA in situ) PMID:14681479
- Kit: (TS23, immunohistochemistry) PMID:1280559; (TS22, immunohistochemistry) PMID:1280559; 4 more
- Gpc4: (TS23, RNA in situ) PMID:21267068
- Gsta1: (TS22, RNA in situ) PMID:14681479
- Il2 (interleukin 2): (TS20, RNA in situ) PMID:8547641
- Aldh3a2: (TS23, RNA in situ) PMID:21267068; (TS22, RNA in situ) PMID:14681479
- Esr1: (TS22, RNA in situ) PMID:14681479; (TS23, RNA in situ) PMID:20932939
- Ogdh: (TS22, RNA in situ) PMID:14681479
- Psmg1: (TS22, RNA in situ) PMID:12466854
- Ivd: (TS22, RNA in situ) PMID:14681479
- Lsr: (TS23, RNA in situ) PMID:21267068
- Pde4dip: (TS22, RNA in situ) PMID:14681479
- Spic: (TS23, RNA in situ) PMID:20932939
- Dpm1: (TS22, RNA in situ) PMID:14681479
- Ahcyl1: (TS22, RNA in situ) PMID:14681479
- Adss2: (TS22, RNA in situ) PMID:14681479
- Plod2: (TS22, RNA in situ) PMID:14681479
- Gsdmd: (TS23, RNA in situ) PMID:21267068
- Tyro3 (TYRO3 protein tyrosine kinase 3): (TS22, RNase protection) PMID:7857657
- Arhgdib: (TS23, RNA in situ) PMID:21267068
- Adcy4: (TS22, RNA in situ) PMID:14681479
- Arl11: (TS23, RNA in situ) PMID:21267068
- Pigo: (TS22, RNA in situ) PMID:14681479
- Ctse: (TS23, RNA in situ) PMID:21267068
- Phf2: (TS22, RNA in situ) PMID:14681479
- Ndufs5: (TS22, RNA in situ) PMID:14681479
- Phf21a: (TS23, RNA in situ) PMID:20932939
- Lpcat3: (TS22, RNA in situ) PMID:14681479; (TS23, RNA in situ) PMID:21267068
- Camk2g: (TS22, RNA in situ) PMID:14681479
- Gpx3: (TS22, RNA in situ) PMID:21948268; (TS22, RNA in situ) PMID:14681479
- Gli1: (TS23, RNA in situ) PMID:10981962; (TS22, RT-PCR) PMID:10981962
- Gngt2: (TS23, RNA in situ) PMID:21267068
- Dpp4: (TS22, RNase protection) PMID:1370813; (TS23, RNA in situ) PMID:21267068; 1 more
- Adm: (TS23, immunohistochemistry) PMID:9724050
- Tnrc6a: (TS22, RNA in situ) PMID:14681479
- Actr10: (TS22, RNA in situ) PMID:14681479
- Il17d: (TS23, RNA in situ) PMID:21267068
- Elovl5 (ELOVL fatty acid elongase 5): (TS22, RNA in situ) PMID:14681479
- Rbm47: (TS23, RNA in situ) PMID:21267068
- Hpgd: (TS22, RNA in situ) PMID:14681479; (TS23, RNA in situ) PMID:21267068
- Nfkb2: (TS23, RNA in situ) PMID:21267068
- Ifng: (TS22, RT-PCR) PMID:9344502; (TS22, RT-PCR) PMID:1649220; 2 more
- Slit2: (TS22, RNA in situ) PMID:14681479
- Plxna3: (TS20, RNA in situ) PMID:18489001
- Pitrm1: (TS23, RNA in situ) PMID:21267068
- Acot1: (TS23, RNA in situ) PMID:21267068; (TS22, RNA in situ) PMID:14681479
- Firre: (TS23, RNA in situ) PMID:21267068
- Stk40 (serine/threonine kinase 40): (TS23, RNA in situ) PMID:21267068
- Eml4: (TS23, RNA in situ) PMID:17196341
- Ufsp1: (TS23, RNA in situ) PMID:21267068
- Lyl1: (TS23, RNA in situ) PMID:21267068
- Cd52 (CD52 antigen): (TS23, RNA in situ) PMID:21267068
- Pglyrp2: (TS22, RNA in situ) PMID:14681479
- Gstz1: (TS22, RNA in situ) PMID:14681479
- Rnaseh2b: (TS23, RNA in situ) PMID:21267068
- Rad21: (TS22, RNA in situ) PMID:14681479
- Rps27l: (TS23, RNA in situ) PMID:21267068
- Gmpr: (TS22, RNA in situ) PMID:14681479; (TS23, RNA in situ) PMID:21267068
- Hsd3b9: (TS22, RNA in situ) PMID:14681479
- Dync1i2: (TS21, RNA in situ) PMID:10049579
- Gtf3c2: (TS22, RNA in situ) PMID:14681479; (TS23, RNA in situ) PMID:21267068
- Cbr3: (TS22, RNA in situ) PMID:12466854
- Ung: (TS23, RNA in situ) PMID:21267068
- Cenpu: (TS23, RNA in situ) PMID:23724000
- Tspo: (TS22, RNA in situ) PMID:14681479
- Lmnb1: (TS23, RNA in situ) PMID:21267068
- Cs: (TS22, RNA in situ) PMID:14681479; (TS22, RNA in situ) PMID:17626619
- Pld4: (TS23, RNA in situ) PMID:21267068
- Ak2 (adenylate kinase 2): (TS23, RNA in situ) PMID:21267068; (TS22, RNA in situ) PMID:14681479
- Akap8: (TS22, RNA in situ) PMID:14681479
- Stc2: (TS23, RNA in situ) PMID:21267068
- Smad5: (TS23, RT-PCR) PMID:12421925
- Rpn1 (ribophorin I): (TS22, RNA in situ) PMID:14681479
- Nme1: (TS22, RNA in situ) PMID:14681479; (TS21, RNA in situ) PMID:16082520; 2 more
- Slc22a13: (TS22, RNA in situ) PMID:14681479
- Hdgf: (TS23, RNA in situ) PMID:21267068
- Fam110d: (TS23, RNA in situ) PMID:21267068
- Dtymk: (TS23, RNA in situ) PMID:21267068; (TS22, RNA in situ) PMID:14681479
- Gpsm3: (TS23, RNA in situ) PMID:21267068
- Uck2: (TS23, RNA in situ) PMID:21267068; (TS22, RNA in situ) PMID:14681479
- Elmo3: (TS23, RNA in situ) PMID:21267068
- Frat2: (TS22, RNA in situ) PMID:14681479; (TS23, RNA in situ) PMID:21267068
- Runx3 (runt related transcription factor 3): (TS23, immunohistochemistry) PMID:11731260; (TS22, RNA in situ) PMID:14681479; 1 more
- Bccip: (TS23, RNA in situ) PMID:21267068
- Ccm2 (cerebral cavernous malformation 2): (TS22, RNA in situ) PMID:16455310
- Cstb: (TS22, RNA in situ) PMID:12466854; (TS22, RNA in situ) PMID:14681479; 1 more
- Chd8 (chromodomain helicase DNA binding protein 8): (TS22, RNA in situ) PMID:30277262
- Setd5: (TS22, RNA in situ) PMID:14681479
- Mdk: (TS22, RNA in situ) PMID:14681479
- Otp: (TS23, RNA in situ) PMID:20932939
- Snx30: (TS23, RNA in situ) PMID:21267068; (TS22, RNA in situ) PMID:14681479
- Mrpl38: (TS23, RNA in situ) PMID:21267068
- Strada: (TS23, RNA in situ) PMID:21267068
- Kars1: (TS22, RNA in situ) PMID:14681479
- Crb1 (crumbs family member 1, photoreceptor morphogenesis associated): (TS22, RNA in situ) PMID:14681479
- Dqx1: (TS23, RNA in situ) PMID:21267068
- Etv3 (ets variant 3): (TS21, RNA in situ) PMID:12007404
- Scaf4: (TS22, RNA in situ) PMID:12466854; (TS22, RNA in situ) PMID:14681479
- Atp13a2: (TS23, RNA in situ) PMID:21267068
- Helz2: (TS22, RNA in situ) PMID:14681479
- Ptpn3: (TS23, RNA in situ) PMID:21267068
- Syncrip: (TS22, RNA in situ) PMID:14681479
- Sc5d: (TS23, RNA in situ) PMID:21267068
- Ikzf1: (TS20, immunohistochemistry) PMID:11526101; (TS21, immunohistochemistry) PMID:11526101; 3 more
- Acadm: (TS22, RNA in situ) PMID:14681479
- Atp1b1: (TS22, RNA in situ) PMID:14681479
- Drd2: (TS22, RNA in situ) PMID:14681479
- Pmm2: (TS22, RNA in situ) PMID:14681479
- Ubr4: (TS22, RNA in situ) PMID:14681479
- Sox5 (SRY (sex determining region Y)-box 5): (TS22, RNA in situ) PMID:14681479
- Ier5l (immediate early response 5-like): (TS23, RNA in situ) PMID:21267068
- Prcp (prolylcarboxypeptidase (angiotensinase C)): (TS23, RNA in situ) PMID:21267068
- Pgap2 (post-GPI attachment to proteins 2): (TS23, RNA in situ) PMID:21267068
- Lmo2: (TS22, RNA in situ) PMID:14681479
- Samhd1: (TS23, RNA in situ) PMID:21267068
- Kmt2e: (TS22, RNA in situ) PMID:14681479
- Nrcam (neuronal cell adhesion molecule): (TS22, RNA in situ) PMID:14681479
- Tfap2a: (TS23, RNA in situ) PMID:20932939
- Ndufa9: (TS23, RNA in situ) PMID:21267068; (TS22, RNA in situ) PMID:14681479
- Rrm2b: (TS22, RNA in situ) PMID:14681479
- Mapk8ip2: (TS22, RNA in situ) PMID:14681479
- Ankrd13c: (TS23, RNA in situ) PMID:21267068
- Bri3bp: (TS23, RNA in situ) PMID:21267068
- Med1: (TS21, RNA in situ) PMID:9325263
- Thrsp: (TS22, RNA in situ) PMID:14681479
- Wscd1: (TS23, RNA in situ) PMID:21267068
- Tceal5: (TS21, RNA in situ) PMID:33100228
- Tgfb1i1: (TS23, RNA in situ) PMID:20932939
- Zfp599: (TS23, RNA in situ) PMID:21267068
- Ndufv3: (TS22, RNA in situ) PMID:12466854
- Rad54b: (TS22, RNA in situ) PMID:14681479
- Rab27a (RAB27A, member RAS oncogene family): (TS23, RNA in situ) PMID:21267068
- Atp6v1f: (TS22, RNA in situ) PMID:14681479
- Mast4: (TS23, RNA in situ) PMID:21267068
- Ap2m1: (TS22, RNA in situ) PMID:14681479
- Tcrb: (TS23, northern) PMID:9788744; (TS22, northern) PMID:9788744; 1 more
- Dgkz: (TS23, RNA in situ) PMID:21267068; (TS22, RNA in situ) PMID:14681479
- Nip7: (TS23, RNA in situ) PMID:21267068
- Fgfr2: (TS23, RT-PCR) PMID:28336912; (TS22, RNA in situ) PMID:8393815; 3 more
- Cdh4: (TS20, immunohistochemistry) PMID:9224674; (TS22, RNA in situ) PMID:14681479
- Timm50: (TS23, RNA in situ) PMID:21267068
- Cdca3: (TS23, RNA in situ) PMID:21267068
- Cd244a: (TS23, RNA in situ) PMID:21267068
- Syt13: (TS22, RNA in situ) PMID:14681479
- Bcat2: (TS22, RNA in situ) PMID:14681479
- Ppm1h (protein phosphatase 1H (PP2C domain containing)): (TS23, RNA in situ) PMID:21267068
- Fgf21: (TS23, RT-PCR) PMID:28336912
- Ca15: (TS22, RNA in situ) PMID:14681479
- Rax: (TS23, RNA in situ) PMID:20932939
- Gpnmb: (TS23, RNA in situ) PMID:21267068
- Aff1: (TS22, RNA in situ) PMID:14681479; (TS23, northern) PMID:9880680
- Dmbx1 (diencephalon/mesencephalon homeobox 1): (TS23, RNA in situ) PMID:20932939
- Slc9a9: (TS22, RNA in situ) PMID:14681479
- Trappc4: (TS23, RNA in situ) PMID:21267068
- Eps8: (TS23, RNA in situ) PMID:21267068
- Ogt: (TS22, RNA in situ) PMID:14681479
- Cenpo: (TS23, RNA in situ) PMID:21267068
- Gart: (TS22, RNA in situ) PMID:12466854; (TS22, RNA in situ) PMID:14681479
- Pds5b: (TS22, RNA in situ) PMID:14681479
- Gpx4: (TS22, RNA in situ) PMID:14681479
- Fkbp5 (FK506 binding protein 5): (TS23, RNA in situ) PMID:21267068
- Taldo1 (transaldolase 1): (TS22, RNA in situ) PMID:14681479
- Mef2c: (TS22, RNA in situ) PMID:14681479
- Lrp5: (TS22, RNA in situ) PMID:17953485; (TS23, RNA in situ) PMID:21267068
- Rian: (TS23, RNA in situ) PMID:21855964; (TS23, RNA in situ) PMID:21305344
- Sox3: (TS23, RNA in situ) PMID:16167084; (TS21, RNA in situ) PMID:16167084
- Tbk1: (TS22, RNA in situ) PMID:14681479
- Chrna2: (TS20, RT-PCR) PMID:12225896; (TS23, RT-PCR) PMID:12225896; 2 more
- Lhx3: (TS23, RNA in situ) PMID:20932939
- Calhm5: (TS23, RNA in situ) PMID:21267068
- Irs4: (TS22, RT-PCR) PMID:19164599
- Elf1: (TS23, RNA in situ) PMID:21267068; (TS22, RNA in situ) PMID:14681479
- Mpc1: (TS23, RNA in situ) PMID:21267068
- Foxk1: (TS23, RNA in situ) PMID:20932939
- Kpna2: (TS22, RNA in situ) PMID:14681479
- Hipk2 (homeodomain interacting protein kinase 2): (TS22, RNA in situ) PMID:14681479
- Pank4: (TS22, RNA in situ) PMID:14681479
- Itpa: (TS22, RNA in situ) PMID:14681479
- Mnx1: (TS23, RNA in situ) PMID:20932939
- Brca1: (TS23, RNA in situ) PMID:21267068; (TS22, RNA in situ) PMID:14681479; 1 more
- Siglecg: (TS23, RNA in situ) PMID:21267068
- En2: (TS23, RNA in situ) PMID:20932939
- Nfat5: (TS23, RNA in situ) PMID:21267068
- Phlda1: (TS23, RNA in situ) PMID:21267068
- Ifnar2: (TS22, RNA in situ) PMID:12466854
- Rgs4 (regulator of G-protein signaling 4): (TS23, RNA in situ) PMID:21267068
- Smc4 (structural maintenance of chromosomes 4): (TS23, RNA in situ) PMID:21267068; (TS22, RNA in situ) PMID:14681479
- Man2b1: (TS22, RNA in situ) PMID:14681479
- Pdgfrb: (TS21, immunohistochemistry) PMID:36136514
- Jade3: (TS22, RNA in situ) PMID:14681479
- Amer1: (TS22, RNA in situ) PMID:20503382
- Ddx20: (TS21, RNA in situ) PMID:12007404
- Gabpa: (TS23, RNA in situ) PMID:20932939; (TS22, RNA in situ) PMID:12466854; 1 more
- Crip3: (TS23, RNA in situ) PMID:20932939
- Rnf128: (TS22, RNA in situ) PMID:14681479
- Etfdh: (TS22, RNA in situ) PMID:14681479
- Mecom: (TS22, RNA in situ) PMID:14681479
- Tbce: (TS23, RNA in situ) PMID:21267068
- Scrib: (TS23, RNA in situ) PMID:12499390
- Hat1 (histone aminotransferase 1): (TS23, RNA in situ) PMID:21267068
- Tcf12: (TS22, RNA in situ) PMID:14681479
- Pank1: (TS23, RNA in situ) PMID:21267068; (TS22, RNA in situ) PMID:14681479
- Kcnj6: (TS22, RNA in situ) PMID:17953485; (TS22, RNA in situ) PMID:14681479
- Tiam1: (TS23, RNA in situ) PMID:21267068
- Erg: (TS22, RNA in situ) PMID:14681479
- Fli1 (Fli1 proto-oncogene, ETS transcription factor): (TS22, RNA in situ) PMID:12466854
- Slx9: (TS22, RNA in situ) PMID:12466854
- Nars1 (asparaginyl-tRNA synthetase 1): (TS22, RNA in situ) PMID:14681479
- Gmnn: (TS23, RNA in situ) PMID:21267068
- Cox4i2: (TS22, RNA in situ) PMID:14681479
- Kif23: (TS23, RNA in situ) PMID:21267068
- Hsd17b10: (TS22, RNA in situ) PMID:14681479
- Fn1: (TS20, immunohistochemistry) PMID:11526101; (TS21, immunohistochemistry) PMID:7687262; 1 more
- Flot1: (TS22, RNA in situ) PMID:14681479
- Gm2a: (TS23, RNA in situ) PMID:21267068
- Krt17 (keratin 17): (TS22, immunohistochemistry) PMID:9786956
- mt-Co3: (TS22, RNA in situ) PMID:14681479
- Tdp2: (TS23, RNA in situ) PMID:10764746
- Rps6ka6: (TS23, RNA in situ) PMID:21267068
- Rspo4: (TS23, RNA in situ) PMID:17035101
- Gnl2: (TS23, RNA in situ) PMID:21267068
- Ppcdc: (TS22, RNA in situ) PMID:14681479
- Tnc: (TS20, immunohistochemistry) PMID:8601035; (TS23, RNA in situ) PMID:21267068; 1 more
- Mcam: (TS21, immunohistochemistry) PMID:36136514
- Dnajc16: (TS22, RNA in situ) PMID:14681479
- Uba7: (TS23, RNA in situ) PMID:21267068
- Hoxa9: (TS23, RT-PCR) PMID:9657735
- Atp1a1: (TS23, RNA in situ) PMID:20932939; (TS22, RNA in situ) PMID:14681479
- Gdi2 (GDP dissociation inhibitor 2): (TS22, RNA in situ) PMID:14681479
- Lta4h: (TS22, RNA in situ) PMID:14681479
- Tpd52: (TS23, RNA in situ) PMID:21267068
- Pwp2: (TS22, RNA in situ) PMID:12466854
- Tmem50b: (TS22, RNA in situ) PMID:14681479
- Hprt1: (TS22, RNA in situ) PMID:14681479; (TS23, RNA in situ) PMID:21267068
- Pck2: (TS22, RNA in situ) PMID:14681479
- Pisd: (TS22, RNA in situ) PMID:14681479
- Bcl2a1b: (TS23, RNA in situ) PMID:21267068; (TS22, RNA in situ) PMID:14681479
- Alg8: (TS22, RNA in situ) PMID:14681479
- Slc25a45: (TS23, RNA in situ) PMID:21267068; (TS22, RNA in situ) PMID:14681479
- Ifngr1: (TS23, RNA in situ) PMID:21267068
- Tceal3: (TS21, RNA in situ) PMID:33100228
- Foxm1: (TS22, RNA in situ) PMID:14681479
- Rbm4: (TS22, RNA in situ) PMID:14681479
- Plp1: (TS21, immunohistochemistry) PMID:15139298
- Rars2: (TS23, RNA in situ) PMID:21267068; (TS22, RNA in situ) PMID:14681479
- Suv39h1: (TS22, RNA in situ) PMID:14681479
- Hsd11b1 (hydroxysteroid 11-beta dehydrogenase 1): (TS22, RNA in situ) PMID:14681479
- Pygl (liver glycogen phosphorylase): (TS22, RNA in situ) PMID:14681479
- Cd274 (CD274 antigen): (TS20, RT-PCR) PMID:11500834; (TS20, RNA in situ) PMID:11500834
- Tnfaip8 (tumor necrosis factor, alpha-induced protein 8): (TS23, RNA in situ) PMID:21267068
- Aldh1a2: (TS22, RNA in situ) PMID:14681479
- Col6a2: (TS22, RNA in situ) PMID:12466854
- Polr2g: (TS22, RNA in situ) PMID:14681479
- Tdg: (TS22, RNA in situ) PMID:9794235
- Hdac4: (TS23, RNA in situ) PMID:21267068
- Tars1: (TS22, RNA in situ) PMID:14681479; (TS23, RNA in situ) PMID:21267068
- Tomm6: (TS23, RNA in situ) PMID:20932939
- Zfp87 (zinc finger protein 87): (TS23, RNA in situ) PMID:21267068
- Atp6v1d (ATPase, H+ transporting, lysosomal V1 subunit D): (TS22, RNA in situ) PMID:14681479
- Hsd17b12: (TS22, RNA in situ) PMID:14681479
- Nedd4: (TS22, RT-PCR) PMID:19164599
- Washc3: (TS23, RNA in situ) PMID:21267068
- Hspa13: (TS22, RNA in situ) PMID:12466854
- Cdk20: (TS23, RNA in situ) PMID:21267068
- Ssh2: (TS22, RNA in situ) PMID:14531860
- Clca3a2: (TS23, RNA in situ) PMID:21267068
- Prc1: (TS22, RNA in situ) PMID:14681479
- Adk: (TS22, RNA in situ) PMID:14681479; (TS23, RNA in situ) PMID:21267068
- Dll1: (TS22, RNA in situ) PMID:14681479
- Akr1c12: (TS23, RNA in situ) PMID:21267068
- Lifr: (TS23, RNA in situ) PMID:21267068
- Pafah1b1: (TS22, RNA in situ) PMID:14681479
- Hspb8: (TS22, RNA in situ) PMID:14681479
- Gja1: (TS22, RNA in situ) PMID:14681479; (TS23, nuclease S1) PMID:2060697
- Tes: (TS23, RNA in situ) PMID:21267068
- Nr2f1: (TS22, RNA in situ) PMID:18701084; (TS23, RNA in situ) PMID:20932939
- St8sia2: (TS22, RNA in situ) PMID:9499389
- Lcp1: (TS23, RNA in situ) PMID:21267068
- Hic1: (TS22, RNA in situ) PMID:10072440
- Dach1: (TS23, RNA in situ) PMID:21267068
- R3hcc1l (R3H domain and coiled-coil containing 1 like): (TS23, RNA in situ) PMID:21267068
- Sec11c: (TS22, RNA in situ) PMID:14681479; (TS23, RNA in situ) PMID:21267068
- Arhgap9: (TS23, RNA in situ) PMID:21267068
- Birc2: (TS23, RNA in situ) PMID:21267068
- Slc39a8: (TS23, RNA in situ) PMID:21267068
- Polr2a: (TS22, RNA in situ) PMID:14681479
- Marcksl1: (TS22, RNA in situ) PMID:14681479
- Morc3: (TS22, RNA in situ) PMID:12466854
- Mpo: (TS23, RNA in situ) PMID:21267068; (TS22, RNA in situ) PMID:14681479
- Rnaset2a: (TS22, RNA in situ) PMID:14681479; (TS23, RNA in situ) PMID:21267068
- Ddhd1: (TS23, RNA in situ) PMID:21267068
- Srbd1: (TS23, RNA in situ) PMID:21267068
- Galk2: (TS22, RNA in situ) PMID:14681479
- Nek7: (TS22, RNA in situ) PMID:14681479
- Tmem45b: (TS23, RNA in situ) PMID:21267068
- Enoph1: (TS22, RNA in situ) PMID:14681479
- Prdx6b: (TS22, RNA in situ) PMID:14681479
- H2-DMb1: (TS22, RNA in situ) PMID:8774363; (TS23, RNA in situ) PMID:8774363
- Dars2: (TS22, RNA in situ) PMID:14681479
- Rlig1: (TS23, RNA in situ) PMID:21267068
- Meis3: (TS23, RNA in situ) PMID:20932939
- S100a16: (TS23, RNA in situ) PMID:21267068
- Hmg20a: (TS23, RNA in situ) PMID:20932939
- Bmp4: (TS22, RT-PCR) PMID:10981962; (TS20, knock-in reporter) PMID:16517216; 2 more
- Gsx1: (TS23, RNA in situ) PMID:20932939
- Fam114a2: (TS22, RNA in situ) PMID:14681479
- Memo1: (TS22, RNA in situ) PMID:14681479; (TS22, RNA in situ) PMID:12466854
- Pcdh1: (TS23, RNA in situ) PMID:18729229
- Rassf5: (TS23, RNA in situ) PMID:21267068
- Hcls1: (TS23, RNA in situ) PMID:21267068
- Pycard: (TS23, RNA in situ) PMID:21267068
- Adi1: (TS23, RNA in situ) PMID:21267068; (TS22, RNA in situ) PMID:14681479
- Jag2: (TS22, RNA in situ) PMID:9315665; (TS23, RNA in situ) PMID:21267068; 2 more
- Map2k1: (TS22, RNA in situ) PMID:14681479
- Limd1: (TS23, RNA in situ) PMID:20932939
- Nagpa: (TS23, RNA in situ) PMID:21267068
- Igf2: (TS22, RNA in situ) PMID:14681479
- Nrros (negative regulator of reactive oxygen species): (TS23, RNA in situ) PMID:21267068
- Etv2: (TS23, RNA in situ) PMID:20932939
- Otx2: (TS23, RNA in situ) PMID:20932939
- Kmt5c (lysine methyltransferase 5C): (TS22, RNA in situ) PMID:14681479
- Bid: (TS23, RNA in situ) PMID:21267068
- Cpd: (TS22, RNA in situ) PMID:14681479
- Pdcd4: (TS23, RNA in situ) PMID:21267068
- Spink8 (serine peptidase inhibitor, Kazal type 8): (TS22, RT-PCR) PMID:19164599
- Ache (acetylcholinesterase): (TS22, RNA in situ) PMID:14681479; (TS23, RNA in situ) PMID:21267068
- Ezr: (TS23, RNA in situ) PMID:21267068; (TS22, RNA in situ) PMID:14681479
- Apobec3 (apolipoprotein B mRNA editing enzyme, catalytic polypeptide 3): (TS22, RNA in situ) PMID:14681479; (TS23, RNA in situ) PMID:21267068
- Polr2j: (TS22, RNA in situ) PMID:14681479
- Ces2g: (TS22, RNA in situ) PMID:14681479
- Chrd: (TS23, RT-PCR) PMID:12421925; (TS23, RNA in situ) PMID:10767089
- Krit1: (TS22, RNA in situ) PMID:16455310
- Hk1: (TS22, RNA in situ) PMID:14681479
- Krtap14: (TS23, RNA in situ) PMID:21267068
- Abat: (TS23, RNA in situ) PMID:21267068; (TS22, RNA in situ) PMID:14681479
- Cd48: (TS23, RNA in situ) PMID:21267068
- Psmc6: (TS23, RNA in situ) PMID:21267068
- Uchl4: (TS23, RNA in situ) PMID:21267068
- Tcrg: (TS20, RNA in situ) PMID:11500834
- Cspg4: (TS21, immunohistochemistry) PMID:36136514
- Foxn1: (TS22, immunohistochemistry) PMID:17158094; (TS23, knock-in reporter) PMID:27861793; 16 more
- St8sia4: (TS22, RNA in situ) PMID:9499389
- Parva: (TS22, RNA in situ) PMID:14681479
- Mau2: (TS22, RNA in situ) PMID:14681479
- Cpt1a (carnitine palmitoyltransferase 1a, liver): (TS22, RNA in situ) PMID:14681479; (TS23, RNA in situ) PMID:21267068
- Etv6: (TS23, RNA in situ) PMID:20932939; (TS23, RNA in situ) PMID:21267068; 1 more
- Itgb2: (TS22, RNA in situ) PMID:14681479
- Tkt: (TS22, RNA in situ) PMID:14681479
- Frmd6: (TS23, RNA in situ) PMID:21267068
- Myb: (TS22, RNA in situ) PMID:8570177; (TS22, RNA in situ) PMID:14681479; 2 more

Identifier: EMAPA:17523
Parent terms: is a foregut gland primordium; part of hemolymphoid system
